Organism: Drosophila melanogaster
Source: FlyEnrichr library GO Biological Process GeneRIF Predicted zscore
Set type: genes predicted for the term from their co-expression with genes already linked to it

Genes (75):
dl, LKRSDH, Pak3, cher, PGRP-LF, scb, Pvr, AGO2, mys, Xrp1, Xbp1, CrebB, pes, pigs, CHMP2B, subdued, Myo31DF, ush, mop, Gtpx, Jra, MTF-1, Hnf4, SREBP, stac,
pirk, parvin, Stat92E, Dark, Vps2, kuz, kay, puc, cpa, raw, dia, cora, Akt, Swip-1, loco, pnt, Gadd45, Rac2, Rip11, ALiX, l(2)gd1, Cdc42, Rel, p38a, cindr,
Ets21C, srp, EndoGI, Stam, Syb, kst, InR, MAPk-Ak2, Socs36E, GM130, shrb, GlcT, Dredd, kibra, cv-2, RtGEF, Rab6, PGRP-LC, Strica, Exo84, spz, sqh, upd3, Spn42Da, p53

Set: negative regulation of innate immune response (GO:0045824)
